Organism: Homo sapiens
Source: Harmonizome dataset GO Cellular Component Annotations 2015
Set type: cellular component

Genes (92):
- AHCTF1 (AT-hook containing transcription factor 1)
- AKAP8 (A-kinase anchoring protein 8)
- AKAP8L (A-kinase anchoring protein 8 like)
- ALOX5 (arachidonate 5-lipoxygenase)
- ARFGEF1 (ARF guanine nucleotide exchange factor 1)
- ATN1 (atrophin 1)
- ATXN1 (ataxin 1)
- ATXN3 (ataxin 3)
- ATXN7 (ataxin 7)
- BLM (BLM RecQ like helicase)
- CAD (carbamoyl-phosphate synthetase 2, aspartate transcarbamylase, and dihydroorotase)
- CASK (calcium/calmodulin dependent serine protein kinase)
- CEBPA (CCAAT enhancer binding protein alpha)
- CEBPB (CCAAT enhancer binding protein beta)
- CENPF (centromere protein F)
- CENPW (centromere protein W)
- CFL1 (cofilin 1)
- CFL2 (cofilin 2)
- CHMP1A (charged multivesicular body protein 1A)
- CLIC4 (CLIC family member 4)
- CXXC1 (CXXC finger protein 1)
- DCAF7 (DDB1 and CUL4 associated factor 7)
- DNMT3A (DNA methyltransferase 3 alpha)
- ENC1 (ectodermal-neural cortex 1)
- ERCC8 (ERCC excision repair 8, CSA ubiquitin ligase complex subunit)
- FIGN (fidgetin, microtubule severing factor)
- GFI1 (growth factor independent 1 transcriptional repressor)
- GFI1B (growth factor independent 1B transcriptional repressor)
- GHRHR (growth hormone releasing hormone receptor)
- GMCL1 (germ cell-less 1, spermatogenesis associated)
- HAT1 (histone acetyltransferase 1)
- HLCS (holocarboxylase synthetase)
- HNRNPM (heterogeneous nuclear ribonucleoprotein M)
- JAK2 (Janus kinase 2)
- KIF4A (kinesin family member 4A)
- KIF4B (kinesin family member 4B)
- KIN (Kin17 DNA and RNA binding protein)
- KRT8 (keratin 8)
- LRIF1 (ligand dependent nuclear receptor interacting factor 1)
- MAEA (macrophage erythroblast attacher, E3 ubiquitin ligase)
- MATR3 (matrin 3)
- MBD1 (methyl-CpG binding domain protein 1)
- MEN1 (menin 1)
- MYB (MYB proto-oncogene, transcription factor)
- NCOR2 (nuclear receptor corepressor 2)
- NONO (non-POU domain containing octamer binding)
- NSMF (NMDA receptor synaptonuclear signaling and neuronal migration factor)
- NUFIP1 (nuclear FMR1 interacting protein 1)
- NUMA1 (nuclear mitotic apparatus protein 1)
- OGG1 (8-oxoguanine DNA glycosylase)
- PAXIP1 (PAX interacting protein 1)
- PHACTR3 (phosphatase and actin regulator 3)
- PHB2 (prohibitin 2)
- PHF5A (PHD finger protein 5A)
- PIAS4 (protein inhibitor of activated STAT 4)
- PML (PML nuclear body scaffold)
- POLA1 (DNA polymerase alpha 1, catalytic subunit)
- PPIG (peptidylprolyl isomerase G)
- PRKCD (protein kinase C delta)
- PRKCZ (protein kinase C zeta)
- PRPF40A (pre-mRNA processing factor 40A)
- PSMA6 (proteasome 20S subunit alpha 6)
- PSPC1 (paraspeckle component 1)
- RGS12 (regulator of G protein signaling 12)
- RNASEL (ribonuclease L)
- RUNX1T1 (RUNX1 partner transcriptional co-repressor 1)
- RUVBL1 (RuvB like AAA ATPase 1)
- RUVBL2 (RuvB like AAA ATPase 2)
- SATB1 (SATB homeobox 1)
- SATB2 (SATB homeobox 2)
- SCAF8 (SR-related CTD associated factor 8)
- SFPQ (splicing factor proline and glutamine rich)
- SMARCAD1 (SNF2 related chromatin remodeling ATPase with DExD box 1)
- SMC3 (structural maintenance of chromosomes 3)
- SNW1 (SNW domain containing 1)
- SORBS1 (sorbin and SH3 domain containing 1)
- SPARC (secreted protein acidic and cysteine rich)
- SPTBN4 (spectrin beta, non-erythrocytic 4)
- SRPK1 (SRSF protein kinase 1)
- SRRM1 (serine and arginine repetitive matrix 1)
- TENM1 (teneurin transmembrane protein 1)
- TEP1 (telomerase associated protein 1)
- TGFB1I1 (transforming growth factor beta 1 induced transcript 1)
- THOC1 (THO complex subunit 1)
- TINF2 (TERF1 interacting nuclear factor 2)
- TP53 (tumor protein p53)
- UHRF1 (ubiquitin like with PHD and ring finger domains 1)
- YEATS4 (YEATS domain containing 4)
- YY1 (YY1 transcription factor)
- ZNF326 (zinc finger protein 326)
- ZNF350 (zinc finger protein 350)
- ZNF703 (zinc finger protein 703)

Gene list: nuclear matrix
The dense fibrillar network lying on the inner side of the nuclear membrane. (Gene Ontology, GO_0016363)
Link: http://amigo.geneontology.org/amigo/term/GO:0016363
